CJM SKIN
Homo sapiens, Enrichr library Cancer Cell Line Encyclopedia

Set type: genes highly expressed in a cancer cell line relative to other lines
Resource: https://portals.broadinstitute.org/ccle/home

Genes (113):
ADAM8, ADGRF4, ALOXE3, ASB1, BEST1, BNC1, BTBD7, C4orf36, C9orf85, CALML3, CDH5, CERS3, CFAP251, COL17A1, CPSF2, CRKL, CSF3, CTH, CXorf58, CYP27B1, DDX10, DLL1, DMGDH, E2F7, ECM2,
EIF2B2, ENTPD3, FAM86C1P, FBLIM1, FLJ35024, FSIP1, FYB1, GPATCH1, GRPEL2, GSS, HBEGF, HSPA9, IFNE, IL11, IL13RA2, IL1A, IL1B, IL20RB, IL24, IL33R, INHBE, IPPK, IRX4, KRT6C, LINC00326,
LINC01512, LOC100133190, LOC100505782, LOC100506083, LOC100506267, LOC100506342, LOC100506476, LOC100507033, LOC100507186, LOC152225, LOC284080, LOC284648, LOC440028, MED24, MIA2, MICAL2, MRGPRX3, MXD1, NLRC4, PAPPA2, PGF, PHEX, PIGA, PPP4R4, PRELID3A,
PTGS2, RAB39B, RNASE7, RNMT, RYR2, SARNP, SCN2A, SERPIND1, SLC26A7, SLC3A2, SLC67A1-AS, SLC6A9, SMIM2-AS1, SOX15, SOX7, SPTSSB, SRP19, SSUH2, SYT16, TBX1, TCP11L2, TMEM156, TMEM40, TOX4, TP63,
TRAF3, TRIML2, TSLP, TSTD2, UBAP1, UBE2L3, WASL, XKRX, ZBTB11, ZNF319, ZNF778, ZXDA, ZXDB
